# Inhibitory neuron, Middle temporal gyrus

Organism: Homo sapiens
Source: CellMarker 2.0
Tissue: Middle temporal gyrus
Condition: normal

Marker genes (2):
- CDH12 (cadherin 12): experiment (PMID 31435019)
- PAX6 (paired box 6): experiment (PMID 31435019)

Cell Ontology: CL:0008029
Papers: Conserved cell types with divergent features in human versus mouse cortex. Nature 2019 (PMID 31435019)
